# CP55940

Organism: Homo sapiens
Source: DGIdb

Targets (9):
- ATAD5 (ATPase family AAA domain containing 5): DTC
- ATXN2 (ataxin 2): DTC
- CNR1 (cannabinoid receptor 1): agonist; DTC, GuideToPharmacology
- CNR2 (cannabinoid receptor 2): agonist; DTC, GuideToPharmacology
- CYP2C9 (cytochrome P450 family 2 subfamily C member 9): DTC
- GPR55 (G protein-coupled receptor 55): agonist; GuideToPharmacology
- IDH1 (isocitrate dehydrogenase (NADP(+)) 1): DTC
- KCNH2 (potassium voltage-gated channel subfamily H member 2): DTC
- SMAD3 (SMAD family member 3): DTC
